GO term: regulation of actin filament polymerization
Species: Drosophila melanogaster
Database: Gene Ontology annotations
Description: Any process that modulates the frequency, rate or extent of the assembly of actin filaments by the addition of actin monomers to a filament.
Identifier: GO:0030833
Synonyms: regulation of actin polymerization
Parent terms: is a regulation of actin polymerization or depolymerization; is a regulation of protein polymerization
Regulates: regulates actin filament polymerization
Child terms with annotated genes: negative regulation of actin filament polymerization (14); positive regulation of actin filament polymerization (7); regulation of barbed-end actin filament capping (2)
Aspect: biological process
Evidence codes: IBA biological aspect of ancestor; IDA direct assay; IEA electronic annotation; IMP mutant phenotype

Genes annotated directly (16):
- PsGEF (Protostome-specific GEF): involved in, IDA PMID:19422675
- Btk (Bruton tyrosine kinase): involved in, IMP PMID:16000381
- flr (flare): involved in, IMP PMID:25308079; IEA
- Vrp1 (Verprolin 1): involved in, IMP PMID:21652648; IBA
- CG32066 (uncharacterized protein): involved in, IEA
- twf (twinfilin): involved in, IMP PMID:11724820
- Atx2 (Ataxin-2): involved in, IMP PMID:12524342
- Cyfip (Cytoplasmic FMR1 interacting protein): involved in, IEA
- gek (genghis khan): involved in, IMP PMID:9371783
- nwk (nervous wreck): involved in, IDA PMID:18701694; IBA; IEA
- Arpc5 (Actin-related protein 2/3 complex, subunit 5): involved in, IMP PMID:25308079; IEA
- LamC (Lamin C): involved in, IMP PMID:20702563
- ssh (slingshot): involved in, IMP PMID:16169194
- Cdc42 (Cell division cycle 42): involved in, IDA PMID:18701694; IMP PMID:21652648
- GMF (Glia maturation factor): involved in, IMP PMID:25308079
- WASp (WASp): involved in, IMP PMID:19934015; IMP PMID:21652648; IBA

Genes annotated directly: involved in, IBA (8):
- Abp1 (Actin binding protein 1)
- CG4230 (uncharacterized protein)
- CG43737 (uncharacterized protein)
- CG6891 (uncharacterized protein)
- CG9288 (uncharacterized protein)
- conu (conundrum)
- Cortactin (cortactin)
- Whamy (WHAMM and JMY related)

Further genes annotated to more specific terms (19):
IRSp53, cpa, DAAM, spoon, qua, tmod, CG31715, RhoGAP92B, Svil, sals, Cip4, cpb, Gel, dia, Kank, p38b, CG7423, mwh, fliI
